T5 nucleus pulposus
Mus musculus, Alliance of Genome Resources curated wild-type expression

Identifier: EMAPA:19503
Parent terms: is a nucleus pulposus; part of T5 intervertebral disc
Aspect: anatomical structure

Genes expressed here (2):
- Cdh2 (cadherin 2): (TS23, RNA in situ) PMID:21267068
- Eif2b1 (eukaryotic translation initiation factor 2B, subunit alpha): (TS23, RNA in situ) PMID:21267068
